Gene list: Chorioretinitis
Species: Homo sapiens
Database: Harmonizome dataset DisGeNET Gene-Disease Associations
Link: https://www.disgenet.org/browser/0/1/0/C0008513
Set type: disease
Association: gene-disease associations curated from genetic association studies
Measurement: genetic association by data aggregation from genome-wide association and other genetic association studies

Genes (11):
- IL1A (interleukin 1 alpha)
- TLR2 (toll like receptor 2)
- TLR5 (toll like receptor 5)
- TLR9 (toll like receptor 9)
- IFNG (interferon gamma)
- GPT (glutamic--pyruvic transaminase)
- IL6 (interleukin 6)
- TNF (tumor necrosis factor)
- IL10 (interleukin 10)
- ISG15 (ISG15 ubiquitin like modifier)
- HLA-DRB1 (major histocompatibility complex, class II, DR beta 1)
